# primary ovarian insufficiency 1

Organism: Drosophila melanogaster
Source: Alliance of Genome Resources disease annotations
Evidence codes: IEA electronic annotation

A primary ovarian insufficiency that has material basis in premutations in the FMR1 gene on chromosome Xq27.3, within a region defined as POF1 (Xq26-q28).

Associated genes (1):
- Fmr1 (Fragile X messenger ribonucleoprotein 1): implicated via orthology, IEA based on FMR1 (Hsa)

Identifier: DOID:0080857
Synonyms: FMR1-related primary ovarian insufficiency; fragile X-associated primary ovarian insufficiency; Fragile X Premature Ovarian Failure; POF1; premature ovarian failure 1
Parent terms: is a X-linked monogenic disease; is a primary ovarian insufficiency
